# RP11-136K14.2

Organism: Homo sapiens
Source: miEAA, NPInter mature

microRNAs (1):
- hsa-miR-106a-3p
